# ZNF765 (zinc finger protein 765)

Organism: Homo sapiens
Source: ChEA3 tissue library, ovary
Content: genes co-expressed with the factor in samples of this tissue

Co-expressed genes (300):
ZNF525, RP11-578F21.1, ASB18, AP000705.8, AMER2, ZNF471, SETP10, CCDC169, CTB-159G17.3, AP4S1, ODF2L, ADAMTSL3, ZNF26, PARP15, THRAP3P1, ZNF268, CLN5, TBC1D8B, LMOD3, SFT2D3, CTD-2369P2.10, FLACC1, NANOG, KCNJ6, DPPA4,
ZNF470, MIPOL1, ZNF826P, MORC4, FAM241A, WDPCP, GABPB2, AC026369.1, FAM221A, KLF18, TMEM45A, ADAM32, CEP43, RPAP2, CYB5R4, FSIP2, TPM4P1, SLC25A51P1, FRK, NDUFV3, ZPR1, PPIP5K2, ZNF321P, SOD2, RP11-407P15.1,
AGO3, ZNF766, AC226150.3, RP11-536C10.3, REXO1L1P, SRD5A1, ZNF397, MTRFR, BDP1P, FAM228B, NOPCHAP1, RP11-566K19.12, CCDC122, CCDC125, ZNF506, PGBD4, NEDD4, SPATA8, HOOK3, RP11-421K23.1, CAPS2, RP6-22P16.1, NEGR1, ZBTB11, ASTN2,
DPRXP5, SGK3, CTSLP8, CA5A, IL6RP1, KPNA5, RPL7P34, SYDE2, MTCO1P31, TMEM212, TOR1AIP2, ASB3, SLC16A10, OR2AL1P, GK5, C16orf82, RP11-286N22.8, ZC3H11D, RRAGD, CYCSP4, MTCO1P1, ZNF426, CYSLTR1, HNRNPA1P54, ZNF283,
MDM4, QTRT1P1, OR5BE1P, ADCY2, MRM3P2, SHISA9, NUPR1, ABCC9, RP11-11A5.1, ZNF66, POU5F1B, GDPGP1, MTND1P16, ZSCAN30, BCL9P1, TRAPPC3L, IYD, GRAMD4P3, CYP20A1, BTBD7P1, BLOC1S6, OR4D9, KLRD1, ATP5MGL, ZNF789,
GPM6A, RP11-297B17.2, TTC33, PCDHA4, RP11-244J10.1, RSBN1, KIAA1328, LYRM7, BORCS8, RP11-269G24.8, ZNF670-ZNF695, SERTAD4BP, PLEKHA3, MAGI2, PCDHGB8P, KRT17P5, SCAI, STK33, UTS2B, RP1-261D10.1, GNRHR2, POU5F2, AC007560.1, ZNF44, IL36A,
RP11-1180F24.1, RPL7P24, ZNF681, FNTA, ADAMTS8, SAMTOR, YIPF4, PCDHGA6, ABRAXAS1, RP4-597J3.1, CTD-2245F17.3, BAZ2B, TRIM72, ZNF701, THUMPD1, RPL7P60, SAG, RP11-47I22.4, FCF1P1, TBR1, CEACAM22P, AC073065.3, N4BP2, BMS1P21, NUCKS1P1,
TOGARAM2, METTL2B, MRPL42, NCALD, CTC-539A10.7, SPP2, TRBV10-3, MAB21L3, AC008565.1, RP11-24B13.2, ZNF782, SMIM35, SPRYD4, ZNF37BP, BCORP1, ZNF101, CDKL5, RP11-760D2.7, MYLK3, HMGB1P11, ZNF37A, ZNF808, IFT81, RP11-74M13.4, EFCAB7,
HLA-DQA1, TMOD2, IQCC, YAF2, XCR1, AC009022.1, LDHAL6CP, SLC38A6, RO60, YWHAZP3, AC000367.1, ZNF713, KLHL33, OR11H3P, AFMID, C4orf36, L2HGDH, TTC3P1, MTCO1P6, ANKEF1, RP11-58A17.2, ARF4P1, CIMIP5, HMGB3P26, IGFL4,
HTN1, DMAC2L, RP11-383F6.1, IL15, ZNF829, KCNA7, PRKY, SLC35E3, RSU1P3, PSG2, SOFU1, YPEL1, RP11-307A17.2, RP11-417N10.3, APOL4, CARF, RP11-814E24.1, OR7E94P, SFT2D2, TIGD1, ARMC10, AC073333.1, RP11-136F16.2, OPHN1, CYB5R5,
ZNF528, CTD-2547E10.6, SMAD2, SLC18A1, DDX25, CISD1P1, SOCS5P5, HMGB3P6, HELB, ZDHHC15, ANAPC16, ZNF7, LYRM4, LSAMP, SSTR2, AIMP1P1, USP49, RP11-44F21.4, ZNF626, RP11-504P24.3, ZBTB41, BRDT, ACTRT2, DDX19A, TDRD6,
RPS3AP34, NSUN3, RP4-673D20.6, ATXN3, CHCHD3P2, PGM5P2, KCNE4, IFNK, IMMP1LP1, C12orf76, IGHVII-30-43, RPL5P16, RP11-315D13.1, HNRNPA3P3, RP11-124L9.2, RP11-57K17.1, SPTLC3, GRM6, ZNF562, NHLRC2, SPDYE18, PUDPP3, LRRC69, RP11-118D22.3, ST8SIA4
